microRNA set: ATF6
Species: Homo sapiens
Database: miEAA, NPInter mature

microRNAs (52):
- hsa-miR-101-3p
- hsa-miR-103a-2-5p
- hsa-miR-107
- hsa-miR-10a-3p
- hsa-miR-1178-3p
- hsa-miR-1207-3p
- hsa-miR-1238-3p
- hsa-miR-1272
- hsa-miR-137-3p
- hsa-miR-151a-3p
- hsa-miR-15a-3p
- hsa-miR-15b-3p
- hsa-miR-16-1-3p
- hsa-miR-16-2-3p
- hsa-miR-195-3p
- hsa-miR-2115-3p
- hsa-miR-2117
- hsa-miR-22-3p
- hsa-miR-2278
- hsa-miR-302b-3p
- hsa-miR-302d-3p
- hsa-miR-3163
- hsa-miR-340-3p
- hsa-miR-362-3p
- hsa-miR-369-3p
- hsa-miR-374a-3p
- hsa-miR-374b-3p
- hsa-miR-374c-5p
- hsa-miR-421
- hsa-miR-424-3p
- hsa-miR-4277
- hsa-miR-4282
- hsa-miR-4310
- hsa-miR-4328
- hsa-miR-497-3p
- hsa-miR-500b-5p
- hsa-miR-516a-3p
- hsa-miR-516b-3p
- hsa-miR-548a-5p
- hsa-miR-548b-3p
- hsa-miR-548c-3p
- hsa-miR-548d-3p
- hsa-miR-548h-5p
- hsa-miR-548i
- hsa-miR-548j-5p
- hsa-miR-548w
- hsa-miR-559
- hsa-miR-574-3p
- hsa-miR-622
- hsa-miR-646
- hsa-miR-655-3p
- hsa-miR-9-3p
